Regulatory T(Treg) cell, Liver, Liver Cancer
Homo sapiens, CellMarker 2.0

Cell Ontology: CL:0000815
Papers: Classification of primary liver cancer with immunosuppression mechanisms and correlation with genomic alterations. EBioMedicine 2020 (PMID 32113157) | Reconstruction of cell spatial organization from single-cell RNA sequencing data based on ligand-receptor mediated self-assembly. Cell research 2020 (PMID 32541867)
Tissue: Liver
Condition: Liver Cancer

Marker genes (3):
- CTLA4 (cytotoxic T-lymphocyte associated protein 4): experiment (PMID 32113157)
- FOXP3 (forkhead box P3): experiment (PMID 32541867)
- IL2RA (interleukin 2 receptor subunit alpha): experiment (PMID 32113157)
